glyceraldehyde-3-phosphate metabolic process
Macaca mulatta, Gene Ontology annotations

The chemical reactions and pathways involving glyceraldehyde-3-phosphate, an important intermediate in glycolysis.

Identifier: GO:0019682
Synonyms: glyceraldehyde 3-phosphate metabolic process; glyceraldehyde 3-phosphate metabolism; glyceraldehyde-3-phosphate metabolism
Parent terms: is a aldehyde metabolic process; is a organophosphate metabolic process; is a carbohydrate derivative metabolic process
Child terms with annotated genes: pentose-phosphate shunt, non-oxidative branch (5); glyceraldehyde-3-phosphate biosynthetic process (3)
Aspect: biological process
Evidence codes: IEA electronic annotation

Genes annotated directly (2):
- TKT (transketolase): involved in, IEA
- TPI1 (triosephosphate isomerase 1): involved in, IEA

Further genes annotated to more specific terms (5):
RPIA RPE TALDO1 PCK1 SHPK
